Phenotype: abolished alkaline phosphatase activity
Species: Schizosaccharomyces pombe
Database: PomBase single-locus phenotype annotations
Description: A molecular function phenotype in which alkaline phosphatase activity is absent.
Identifier: FYPO:0007043
Synonyms: alkaline phosphatase activity abolished
Parent terms: is a abolished catalytic activity; is a abnormal alkaline phosphatase activity

Genes whose perturbation gives this phenotype (1):
- pho8 (alkaline phosphatase): pho8-m2 (amino_acid_mutation, Null, Enzyme assay data) PMID:31239353; pho8-m1 (amino_acid_mutation, Null, Enzyme assay data) PMID:31239353
